Disease: urinary system disease
Species: Homo sapiens
Database: Rat Genome Database disease ontology annotations
Description: A disease of anatomical entity that is located in kidney, ureter, bladder and urethra.
Identifier: DOID:18
Synonyms: ABNORMALITY OF THE URINARY SYSTEM; non-neoplastic urinary tract disease; urinary system disorder; urinary tract disease; urological disease; urological diseases
Parent terms: is a Urogenital Diseases
Child terms with annotated genes: urofacial syndrome (2); autosomal recessive cutis laxa type IC (1); urolithiasis (79); urinary tract infection (17); congenital anomalies of kidney and urinary tract syndrome with or without hearing loss, abnormal ears, or developmental delay (2); bacteriuria (1); ureteral disease (209); pyuria (1); bladder disease (4999); urinary system cancer (9027); urinary tract obstruction (216); kidney disease (7543); urinary system benign neoplasm (5); urethral disease (58); Urination Disorders (457)
Further genes annotated only to more specific terms: 9698
Evidence codes: IAGP association of genotype and phenotype; ISS sequence or structural similarity

Genes annotated directly (4):
- NPC1 (NPC intracellular cholesterol transporter 1): IAGP from ClinVar PMID:10521290
- FOXP1 (forkhead box P1): IAGP from ClinVar PMID:28492532
- LZTS2 (leucine zipper tumor suppressor 2): ISS from MouseDO
- BMP4 (bone morphogenetic protein 4): ISS from MouseDO

Genes annotated directly: IAGP from ClinVar (4):
CHD1L, LRP5, SCN2A, STXBP1
